GO term: positive regulation of transcription initiation by RNA polymerase II
Species: Candidozyma auris
Database: Gene Ontology annotations
Description: Any process that increases the rate, frequency or extent of a process involved in starting transcription from an RNA polymerase II promoter.
Identifier: GO:0060261
Synonyms: positive regulation of transcription initiation from RNA polymerase II promoter
Parent terms: is a positive regulation of transcription by RNA polymerase II; is a regulation of transcription initiation by RNA polymerase II; is a positive regulation of DNA-templated transcription initiation
Regulates: positively regulates transcription initiation at RNA polymerase II promoter
Aspect: biological process
Evidence codes: IEA electronic annotation

Genes annotated directly (3):
- B9J08_000025: acts upstream of or within, IEA
- B9J08_002837: acts upstream of or within, IEA
- B9J08_004340: acts upstream of or within, IEA
